regulation of protein targeting to membrane
Escherichia coli K-12, Gene Ontology annotations

Any process that modulates the frequency, rate or extent of the process of directing proteins towards a membrane, usually using signals contained within the protein.

Identifier: GO:0090313
Parent terms: is a regulation of cellular localization; is a regulation of protein targeting
Regulates: regulates protein targeting to membrane
Aspect: biological process
Evidence codes: IBA biological aspect of ancestor; IMP mutant phenotype

Genes annotated directly (2):
- yhjG (AsmA family protein YhjG): involved in, IBA
- asmA (putative assembly protein AsmA): acts upstream of or within, IMP PMID:7476172 | involved in, IBA
